Organism: Sus scrofa
Source: Gene Ontology annotations
Aspect: cellular component
Evidence codes: IEA electronic annotation

Genes annotated directly (3):
- DNAH5 (dynein axonemal heavy chain 5): located in, IEA
- ODAD4 (outer dynein arm docking complex subunit 4): located in, IEA
- ENKUR (enkurin, TRPC channel interacting protein): located in, IEA

GO term: 9+0 motile cilium
A motile cilium where the axoneme has a ring of nine outer microtubule doublets but no central microtubules (and is therefore called a 9+0 axoneme).
Identifier: GO:0097728
Synonyms: motile 9+0 cilium
Parent terms: is a motile cilium
